Organism: Homo sapiens
Source: Human Phenotype Ontology gene annotations

Genes with this phenotype in their diseases (2):
- FLNA (filamin A): FG Syndrome 2 (OMIM:300321)
- ZSCAN10 (zinc finger and SCAN domain containing 10): otofacial neurodevelopmental syndrome (OMIM:620910, 1/1)

Phenotype: Underdeveloped superior crus of antihelix
Decreased protrusion of the superior crus relative to the prominence of a normal antihelix stem.
Identifier: HP:0011246
Synonyms: Hypoplastic superior crus of antihelix; Hypotrophic superior crus of antihelix
Parent terms: is a Abnormality of superior crus of antihelix
